GOBP_REGULATION_OF_INTRACELLULAR_MRNA_LOCALIZATION
Homo sapiens, MSigDB 2026.2.Hs, GO biological process

regulation of intracellular mRNA localization

Exact source: GO:1904580

Members (10):
CRYZL1, DHX36, FERRY3, GATD1, HNRNPAB, PPP1R21, PUM2, TBCK, ZFP36, ZFP36L1
